# TG(16:1(9Z)/20:3n6/20:1(11Z))

Organism: Homo sapiens
Source: Harmonizome dataset HMDB Metabolites of Enzymes
Set type: metabolite
Association: protein-metabolite associations by manual literature curation
Measurement: association by literature curation

Genes (34):
APOA1, APOA4, APOA5, APOB, APOC3, APOE, CD36, CEL, CES1, CETP, CPT1A, CPT1B, CPT2, DGAT1, DGAT2, LIPA, LIPC, LIPE, LIPF, LIPG, LPL, MGLL, MOGAT1, MOGAT2, MOGAT3,
MTTP, P4HB, PLB1, PNLIP, PNLIPRP1, PNLIPRP2, PNPLA3, PNPLA4, SLC27A1

Link: http://www.hmdb.ca/metabolites/HMDB48812
